phosphatidylinositol catabolic process
Rattus norvegicus, Gene Ontology annotations

The chemical reactions and pathways resulting in the breakdown of phosphatidylinositol, any glycophospholipid with its sn-glycerol 3-phosphate residue is esterified to the 1-hydroxyl group of 1D-myo-inositol.

Identifier: GO:0031161
Synonyms: phosphatidylinositol breakdown; phosphatidylinositol catabolism; phosphatidylinositol degradation; PtdIns catabolic process; PtdIns catabolism
Parent terms: is a glycerophospholipid catabolic process; is a phosphatidylinositol metabolic process
Aspect: biological process
Evidence codes: IDA direct assay; IEA electronic annotation; ISO sequence orthology; ISS sequence or structural similarity

Genes annotated directly (5):
- Inpp5f (inositol polyphosphate-5-phosphatase F): acts upstream of or within, ISO
- Plcb1 (phospholipase C beta 1): involved in, IDA PMID:8387502; IEA
- Plcb3 (phospholipase C beta 3): involved in, IDA PMID:8387502; IEA
- Plcg1 (phospholipase C, gamma 1): involved in, IDA PMID:7812955
- Synj1 (synaptojanin 1): involved in, ISS; ISO
